# Frasier syndrome

Organism: Xenopus laevis
Source: Alliance of Genome Resources disease annotations
Evidence codes: IEA electronic annotation

A syndrome that is characterized by gonadal dysgenesis, streak gonads, progressive focal segmental glomerulonephropathy and the development of urogenital cancers that is the result of mutation in the WT1 gene.

Associated genes (2):
- wt1.S (WT1 transcription factor S homeolog): implicated via orthology, IEA based on WT1 (Hsa)
- wt1.L (WT1 transcription factor L homeolog): implicated via orthology, IEA based on WT1 (Hsa)

Identifier: DOID:0050438
Parent terms: is a autosomal dominant disease; is a syndrome; is a end stage renal disease; is a 46, XY Disorders of Sex Development
